transcription export complex
Sus scrofa, Gene Ontology annotations

The transcription export (TREX) complex couples transcription elongation by RNA polymerase II to mRNA export. The complex associates with the polymerase and travels with it along the length of the transcribed gene. TREX is composed of the THO transcription elongation complex as well as other proteins that couple THO to mRNA export proteins. The TREX complex is known to be found in a wide range of eukaryotes, including S. cerevisiae and metazoans.

Identifier: GO:0000346
Synonyms: TREX complex
Parent terms: is a nuclear protein-containing complex
Child terms with annotated genes: THO complex part of transcription export complex (5)
Aspect: cellular component
Evidence codes: IBA biological aspect of ancestor; IEA electronic annotation

Genes annotated directly (2):
- THOC6 (THO complex subunit 6): part of, IBA
- NXF1 (nuclear RNA export factor 1): colocalizes with, IEA

Genes annotated directly: part of, IEA (5):
CHTOP, THOC1, THOC2, THOC3, THOC5

Further genes annotated to more specific terms (1):
THOC7
